# drug catabolic process (GO:0042737)

Organism: Caenorhabditis elegans
Source: WormEnrichr library GO Biological Process AutoRIF
Set type: genes linked to the term through PubMed papers that mention both

Genes (57):
daf-28, bli-1, eat-2, daf-5, unc-49, vep-1, unc-38, akt-1, lin-41, ins-4, C53H9.2, W09C3.4, ins-18, ssu-1, ctl-2, cyp-35A2, Y47G6A.18, ins-7, ist-1, cep-1, unc-63, avr-15, acc-1, daf-7, rml-5,
mod-5, nhr-1, skn-1, clk-1, nfyb-1, daf-14, nhr-25, lev-8, daf-8, unc-29, ser-1, tph-1, daf-3, ctl-3, hbl-1, ins-17, hus-1, cat-4, ins-1, bus-8, ash-2, sod-1, avr-14, glc-1, age-1,
acc-2, daf-2, daf-16, Y47G6A.19, lgg-1, ins-6, hrde-1
